high salt/bitter-sensing neuron
Drosophila melanogaster, Alliance of Genome Resources curated wild-type expression

A gustatory receptor neuron that is responsive to high concentrations of salt or to bitter compounds, or both (Meunier et al., 2003; Montell, 2009). It triggers an aversive behavior (Freeman and Dahanukar, 2015).

Identifier: FBbt:00100044
Parent terms: is a gustatory receptor neuron
Child terms with annotated genes: bitter-sensing neuron (14); high salt-sensing neuron of labellar taste bristle (3)

Genes expressed here (4):
- Gr66a (Gustatory receptor 66a): (adult stage, in situ reporter) PMID:20364123; (adult stage, in situ reporter) PMID:30315166; 1 more
- Ir25a (Ionotropic receptor 25a): (adult stage, immunohistochemistry) PMID:29276056
- Ir7a (Ionotropic receptor 7a): (adult stage, in situ reporter) PMID:30726729
- mtt (mangetout): (adult stage, in situ reporter) PMID:19564899

Further genes annotated to more specific terms (14):
Gr32a Gr36c fuss Ir7c Gr93a Gr22f Gr10a Gr39a Gr58c Gr59c Gr33a Gr89a Ir76b ppk23
